Organism: Homo sapiens
Source: miEAA, miRTarBase mature

microRNAs (50):
hsa-miR-1233-5p, hsa-miR-1273h-5p, hsa-miR-148b-3p, hsa-miR-149-3p, hsa-miR-218-5p, hsa-miR-219b-3p, hsa-miR-296-5p, hsa-miR-302f, hsa-miR-30b-3p, hsa-miR-30c-1-3p, hsa-miR-30c-2-3p, hsa-miR-3122, hsa-miR-3689a-3p, hsa-miR-3689b-3p, hsa-miR-3689c, hsa-miR-3913-5p, hsa-miR-3922-5p, hsa-miR-3929, hsa-miR-4478, hsa-miR-450a-1-3p, hsa-miR-4695-5p, hsa-miR-4728-5p, hsa-miR-485-5p, hsa-miR-561-5p, hsa-miR-6134,
hsa-miR-635, hsa-miR-6513-5p, hsa-miR-665, hsa-miR-6724-5p, hsa-miR-6731-5p, hsa-miR-6773-5p, hsa-miR-6774-5p, hsa-miR-6778-5p, hsa-miR-6779-5p, hsa-miR-6780a-5p, hsa-miR-6785-5p, hsa-miR-6788-5p, hsa-miR-6799-5p, hsa-miR-6840-3p, hsa-miR-6878-5p, hsa-miR-6883-5p, hsa-miR-6884-5p, hsa-miR-6894-5p, hsa-miR-7106-5p, hsa-miR-7160-5p, hsa-miR-7162-3p, hsa-miR-7854-3p, hsa-miR-8085, hsa-miR-887-5p, hsa-miR-9-5p

microRNA set: SUMF2
